microRNA: mmu-let-7f-5p (part 2 of 3)
Species: Mus musculus
Database: DIANA-TarBase v9

Targets supported by HITS-CLIP, continued:
Ints15, Ints2, Ints3, Ints4, Ints5, Ints6, Ints6l, Ints7, Ints8, Invs, Ip6k1, Ip6k2, Ipo11, Ipo5, Ipo8, Ipo9, Iqcb1, Iqgap2, Iqgap3, Iqschfp, Iqsec2, Irag1, Irak2, Irak3, Irak4,
Irf1, Irf2, Irf3, Irf6, Irf8, Irgm2, Irs1, Isca2, Isg20l2, Islr, Isoc2a, Ist1, Isyna1, Itch, Itga1, Itga4, Itga5, Itga6, Itga7, Itgal, Itgav, Itgb1, Itgb1bp2, Itgb2, Itgb3,
Itgb7, Itgb8, Itih1, Itih2, Itih3, Itih4, Itih5, Itk, Itm2a, Itm2b, Itm2c, Itpkb, Itpkc, Itpr1, Itpr2, Itpr3, Itprid2, Itpripl1, Itpripl2, Itsn1, Itsn2, Ivd, Ivns1abp, Iws1, Izumo1r,
Jade1, Jade2, Jade3, Jag1, Jak1, Jak2, Jak3, Jam2, Jarid2, Jcad, Jmjd1c, Jmjd6, Jmjd8, Jmy, Jph1, Jpt1, Junb, Jund, Jup, Kalrn, Kank1, Kansl1, Kansl1l, Kansl3, Kantr,
Kars1, Kat14, Kat2a, Kat5, Kat6a, Kat6b, Katnbl1, Kbtbd11, Kbtbd12, Kbtbd2, Kbtbd4, Kbtbd6, Kbtbd8, Kcna2, Kcnab2, Kcnc4, Kcnd3, Kcnh1, Kcnj10, Kcnj2, Kcnk10, Kcnk3, Kcnk5, Kcnk9, Kcnn4,
Kcnq1, Kcnq5, Kctd1, Kctd10, Kctd12, Kctd12b, Kctd16, Kctd20, Kctd21, Kctd3, Kctd5, Kctd9, Kdelr1, Kdm1a, Kdm1b, Kdm2b, Kdm3a, Kdm3b, Kdm4a, Kdm4b, Kdm4c, Kdm5a, Kdm5c, Kdm5d, Kdm6b,
Kdm7a, Kdr, Keg1, Khdrbs1, Kidins220, Kif11, Kif13b, Kif14, Kif16b, Kif18a, Kif1b, Kif1c, Kif20b, Kif21a, Kif21b, Kif22, Kif23, Kif2a, Kif3a, Kif3b, Kif4, Kif5c, Kifap3, Kit, Klc1,
Klc4, Klf10, Klf12, Klf13, Klf15, Klf2, Klf3, Klf4, Klf6, Klf7, Klf8, Klf9, Klhdc1, Klhdc10, Klhdc2, Klhdc3, Klhl11, Klhl15, Klhl2, Klhl20, Klhl21, Klhl22, Klhl23, Klhl24, Klhl28,
Klhl30, Klhl31, Klhl38, Klhl40, Klhl41, Klhl42, Klhl6, Klhl8, Klhl9, Klkb1, Kmo, Kmt2e, Kmt5a, Kmt5b, Kmt5c, Kng1, Knop1, Knstrn, Kntc1, Kpna1, Kpna2, Kpna4, Kpna6, Kpnb1, Kras,
Krcc1, Kremen1, Kremen2, Krit1, Krt7, Ksr1, Kti12, Ktn1, Kxd1, Kyat1, Kyat3, Kynu, L1cam, L2hgdh, L3mbtl2, L3mbtl3, Lactb, Lad1, Lair1, Lama1, Lama2, Lamb1, Lamb2, Lamp1, Lamp2,
Lamp5, Lamtor5, Lap3, Laptm4a, Larp1, Larp4b, Larp7, Lars1, Lars2, Las1l, Lasp1, Lats1, Lax1, Lbh, Lbr, Lcat, Lck, Lclat1, Lcmt1, Lcn2, Lcor, Lcorl, Lcp1, Lcp2, Ldaf1,
Ldah, Ldb1, Ldb2, Ldb3, Ldha, Ldhb, Lef1, Lemd3, Leng8, Leprotl1, Letm1, Letmd1, Lfng, Lgals3, Lgals3bp, Lgals8, Lgals9, Lgmn, Lgr4, Lhfpl2, Lhpp, Lifr, Lig1, Lig3, Lilrb4b,
Limd1, Limd2, Limk2, Lims1, Lims2, Lin54, Lin7c, Lingo1, Lipa, Lipe, Lipt2, Llgl1, Lman2, Lman2l, Lmbr1, Lmbrd2, Lmcd1, Lmna, Lmo2, Lmo7, Lmod2, Lmtk2, Lnpk, Lnx2, Lonp1,
Lonp2, Lpar6, Lpcat1, Lpin1, Lpin2, Lpl, Lpp, Lpxn, Lratd1, Lratd2, Lrba, Lrch3, Lrig1, Lrig2, Lrig3, Lrp1, Lrp10, Lrp6, Lrp8, Lrpprc, Lrr1, Lrrc14, Lrrc14b, Lrrc2, Lrrc28,
Lrrc3, Lrrc32, Lrrc40, Lrrc41, Lrrc42, Lrrc4c, Lrrc57, Lrrc7, Lrrc8a, Lrrc8b, Lrrc8c, Lrrc8d, Lrrcc1, Lrrfip1, Lrrn1, Lrrn3, Lrrtm3, Lrtm1, Lsg1, Lsm1, Lsm11, Lsm14a, Lsm14b, Lsm2, Lss,
Lta, Lta4h, Ltap1, Ltbp4, Ltv1, Luc7l2, Luc7l3, Lurap1l, Luzp1, Ly6a, Ly6e, Ly86, Lyn, Lynx1, Lypla1, Lypla2, Lyplal1, Lyrm1, Lysmd3, Lysmd4, Lyst, Lztfl1, Lztr1, Lzts2, Lzts3,
M6pr, Macir, Maco1, Macrod1, Macroh2a1, Mad1l1, Madd, Maea, Maf, Maf1, Maff, Mafg, Mag, Maged1, Maged2, Magi1, Magi3, Magt1, Maip1, Mal2, Malrd1, Malsu1, Malt1, Mamdc2, Maml1,
Maml3, Man1a2, Man2a2, Man2b1, Man2b2, Man2c1, Manea, Maneal, Maob, Map1a, Map1b, Map2, Map2k2, Map2k3, Map2k4, Map2k6, Map3k1, Map3k11, Map3k12, Map3k13, Map3k2, Map3k20, Map3k3, Map3k4, Map3k5,
Map3k7, Map3k8, Map3k9, Map4, Map4k1, Map4k2, Map4k3, Map4k4, Map4k5, Map6, Map7, Map7d1, Mapk1, Mapk10, Mapk14, Mapk1ip1l, Mapk3, Mapk6, Mapk8, Mapk8ip3, Mapkap1, Mapkapk3, Mapre1, Mapre2, Mapre3,
Mapt, Marchf6, Marchf7, Marchf8, Marchf9, Marcks, Marcksl1, Marf1, Mark2, Mark3, Mark4, Mars2, Marveld2, Masp1, Mast2, Mast3, Mast4, Mastl, Mat1a, Mat2a, Mat2b, Matcap1, Matr3, Mau2, Mavs,
Maz, Mbd1, Mbd2, Mbd5, Mbd6, Mbnl1, Mbnl2, Mboat1, Mboat2, Mbp, Mbtd1, Mbtps2, Mcat, Mcc, Mccc1, Mcf2l, Mcfd2, Mcl1, Mcm10, Mcm2, Mcm3, Mcm3ap, Mcm4, Mcm5, Mcm6,
Mcm7, Mcm8, Mcmbp, Mcoln1, Mcrip2, Mctp1, Mcur1, Mdc1, Mdfic, Mdh1, Mdh2, Mdm2, Mdm4, Mdn1, Mdp1, Me1, Meaf6, Mecp2, Med1, Med12, Med12l, Med13l, Med15, Med16, Med17,
Med20, Med23, Med25, Med26, Med28, Med29, Med6, Med7, Med8, Med9, Mef2a, Mef2c, Mef2d, Megf9, Meis3, Melk, Men1, Mepce, Mest, Met, Metap1d, Metrnl, Mettl14, Mettl25, Mettl27,
Mettl3, Mettl6, Mettl9, Mex3a, Mex3c, Mfap3, Mfap3l, Mff, Mfge8, Mfhas1, Mfn1, Mfn2, Mfsd11, Mfsd12, Mfsd2a, Mfsd6, Mfsd8, Mga, Mgam, Mgarp, Mgat1, Mgat2, Mgat3, Mgat4a, Mgat4b,
Mgat5, Mgll, Mgrn1, Mia2, Mia3, Mib1, Mical1, Mical2, Mical3, Micos13, Micu1, Mideas, Midn, Mief1, Mier3, Mif4gd, Miga1, Miga2, Mill2, Milr1, Mims1, Mindy3, Mink1, Minpp1, Mipep,
Mitf, Mkrn1, Mlec, Mlf1, Mlf2, Mlh1, Mlh3, Mllt1, Mllt10, Mllt11, Mllt3, Mllt6, Mlst8, Mlxip, Mlxipl, Mmaa, Mmgt1, Mmp14, Mmp15, Mmp24os1, Mms22l, Mmut, Mn1, Mnt, Mob1a,
Mob1b, Mob3a, Mob3b, Mob3c, Mocos, Mogs, Mon1a, Mon1b, Mon2, Morf4l2, Mosmo, Mospd1, Mospd3, Mov10, Mpdu1, Mpdz, Mpeg1, Mpi, Mpp1, Mpp2, Mpv17, Mpzl2, Mrc1, Mrfap1, Mrgbp,
Mrm1, Mroh8, Mrpl1, Mrpl10, Mrpl11, Mrpl12, Mrpl13, Mrpl17, Mrpl19, Mrpl21, Mrpl32, Mrpl34, Mrpl35, Mrpl37, Mrpl38, Mrpl39, Mrpl40, Mrpl45, Mrpl49, Mrpl58, Mrps16, Mrps2, Mrps23, Mrps24, Mrps26,
Mrps35, Mrps5, Mrps9, Mrs2, Mrtfa, Mrtfb, Ms4a14, Ms4a4b, Ms4a4c, Ms4a6b, Ms4a6c, Ms4a6d, Msh6, Msl1, Msl2, Msl3, Msmo1, Msn, Msr1, Msrb2, Msrb3, Mss51, Mt1, Mt2, Mta3,
Mtap, Mtarc1, Mtbp, Mtch1, Mtcl2, Mterf1a, Mterf2, Mterf4, Mtfmt, Mtfp1, Mtfr1, Mtfr1l, Mtg1, Mthfsd, Mthfsl, Mtif3, Mtm1, Mtmr1, Mtmr10, Mtmr12, Mtmr3, Mtmr4, Mtmr6, Mtmr7, Mtmr9,
Mto1, Mtpap, Mtr, Mtres1, Mtss1, Mttp, Mtus1, Mtx2, Mtx3, Muc2, Mug1, Mup11, Mup17, Mup3, Mup4, Mvd, Mvk, Mvp, Mxd3, Mxd4, Mxi1, Myadm, Myb, Mybbp1a, Mybpc3,
Myc, Mycbp, Mycbp2, Myd88, Mydgf, Myg1, Myh14, Myh7, Myh7b, Myh9, Myl12a, Myl6, Mylk, Mylk3, Mylk4, Mynn, Myo10, Myo18a, Myo18b, Myo1b, Myo1c, Myo1d, Myo1e, Myo1f, Myo1g,
Myo5a, Myo5b, Myo9a, Myo9b, Myom1, Myom2, Myorg, Myot, Mypn, Myrf, Mysm1, N4bp1, N4bp2, N4bp2l1, N4bp2l2, Naa10, Naa15, Naa20, Naa30, Naa35, Naa60, Naaa, Nab1, Nab2, Nabp1,
Naca, Nacc1, Nacc2, Nadk, Naf1, Nags, Naif1, Nalf1, Nampt, Nans, Nap1l1, Nap1l4, Napa, Naprt, Narf, Nars2, Nasp, Nat2, Nat8f4, Nav1, Nav2, Nav3, Nbea, Nbeal1, Nbn,
Nbr1, Ncald, Ncam1, Ncam2, Ncan, Ncapg, Ncapg2, Ncaph, Ncaph2, Ncbp1, Nceh1, Nck1, Nck2, Nckap1, Nckap1l, Ncln, Ncoa1, Ncoa2, Ncoa3, Ncoa4, Ncoa6, Ncoa7, Ncor1, Ncor2, Ncstn,
Ndc1, Ndel1, Ndfip1, Ndfip2, Ndor1, Ndrg1, Ndrg2, Ndrg4, Ndst1, Ndst2, Ndst3, Ndufa10, Ndufa11, Ndufa3, Ndufa5, Ndufa6, Ndufa7, Ndufa8, Ndufa9, Ndufaf1, Ndufaf4, Ndufaf6, Ndufaf7, Ndufb10, Ndufb5,
Ndufb9, Ndufs1, Ndufs4, Ndufs6, Ndufs8, Ndufv1, Ndufv2, Ndufv3, Neb, Necab3, Nectin3, Nedd4l, Nedd9, Nefm, Neil1, Nek1, Nek6, Nek7, Nek9, Nelfb, Nelfe, Nell2, Nemf, Nemp1, Neo1,
Nes, Net1, Neto1, Neurl1b, Neurl4, Nexmif, Nf2, Nfatc1, Nfatc2, Nfatc2ip, Nfe2l1, Nfe2l2, Nfia, Nfib, Nfic, Nfil3, Nfix, Nfkb1, Nfkbia, Nfkbib, Nfkbiz, Nfrkb, Nfx1, Nfxl1, Nfya,
Nfyb, Ngdn, Ngly1, Ngrn, Nhlrc2, Nhsl2, Niban1, Niban2, Nifk, Nin, Ninj1, Nipa2, Nipal1, Nipal3, Nipbl, Nipsnap1, Nipsnap2, Nipsnap3b, Nkap, Nkiras1, Nkiras2, Nkrf, Nktr, Nlgn1, Nlk,
Nlrc3, Nlrc5, Nlrp10, Nlrp6, Nlrx1, Nmd3, Nme1, Nme1-nme2, Nme2, Nme6, Nmnat1, Nmrk1, Nmrk2, Nmt1, Nmt2, Noc2l, Noct, Nod1, Nod2, Nol10, Nol11, Nol12, Nol4l, Nol6, Nol9,
Nom1, Nono, Nop10, Nop2, Nop9, Nos2, Nos3, Notch1, Notch2, Notch3, Npas4, Npat, Npc1, Npc2, Npepl1, Npepps, Nphp3, Nploc4, Npm1, Nppa, Nppb, Nprl2, Npy4r, Nr1d1, Nr1d2,
Nr1h4, Nr2c2, Nr3c1, Nr4a1, Nr4a2, Nr4a3, Nr5a2, Nr6a1, Nrap, Nras, Nrbp1, Nrf1, Nrip1, Nrm, Nrn1, Nrp1, Nrp2, Nrros, Nrsn1, Nrxn1, Nrxn3, Nsd1, Nsd2, Nsd3, Nsf,
Nsfl1c, Nsg2, Nsmaf, Nsmce1, Nsun2, Nsun3, Nsun4, Nsun5, Nsun6, Nt5dc1, Nt5dc3, Nt5e, Ntm, Ntn1, Ntng2, Ntrk2, Nuak2, Nub1, Nubp1, Nucb1, Nucleolin, Nudcd1, Nudcd3, Nudt18, Nudt4,
Nudt5, Nuf2, Numa1, Nup107, Nup133, Nup153, Nup155, Nup160, Nup188, Nup205, Nup210, Nup210l, Nup214, Nup37, Nup58, Nup62, Nup88, Nup93, Nup98, Nusap1, Nwd2, Nxf1, Nxpe2, Nxt2, Nyap2,
Oaf, Oas3, Oat, Obscn, Obsl1, Ociad1, Ocln, Odf2l, Odr4, Oga, Ogdh, Ogfod2, Ogfr, Ogfrl1, Ogn, Ogt, Oit3, Onecut1, Onecut2, Opa1, Opa3, Oplah, Opn4, Optn, Or5v1b,
Or8b53, Or8h10, Orai1, Orc2, Orc3, Orc4, Orc5, Orc6, Os9, Osbp, Osbp2, Osbpl11, Osbpl1a, Osbpl2, Osbpl3, Osbpl8, Osbpl9, Oser1, Ostc, Ostf1, Ostm1, Otc, Otub1, Otud1, Otud4,
Otud5, Otulin, Otulinl, Otx1, Oxct1, Oxr1, Oxsm, Oxsr1, P2rx4, P2rx5, P2ry10, P2ry10b, P2ry13, P2ry2, P3h1, P3h4, P4ha1, P4hb, Pabir2, Pabpc1l, Pabpc4l, Pabpn1, Pacs1, Pacs2, Pacsin2,
Pacsin3, Padi3, Paf1, Pafah1b1, Pafah1b2, Pafah1b3, Pag1, Pagr1a, Pagr1b, Paip2, Paip2b, Pak2, Pakap, Pald1, Palld, Palmd, Pals1, Pals2, Pan2, Pan3, Pank2, Panx1, Panx2, Papln, Papola,
Papolg, Papss1, Papss2, Paqr3, Paqr4, Paqr7, Paqr8, Paqr9, Pard3, Pard6b, Parg, Park7, Parm1, Parn, Parp11, Parp12, Parp14, Parp16, Parp2, Parp3, Parp4, Parp6, Parp9, Pars2, Parvb,
Parvg, Patj, Patz1, Paxbp1, Pbrm1, Pbx1, Pbx2, Pbx3, Pcbp1, Pcbp2, Pcbp4, Pcca, Pccb, Pcdh1, Pcdh10, Pcdh19, Pcdh7, Pcdh9, Pcdhac2, Pcdhga1, Pcdhga10, Pcdhga11, Pcdhga12, Pcdhga2, Pcdhga3,
Pcdhga4, Pcdhga5, Pcdhga6, Pcdhga7, Pcdhga8, Pcdhga9, Pcdhgb1, Pcdhgb2, Pcdhgb4, Pcdhgb5, Pcdhgb6, Pcdhgb7, Pcdhgb8, Pcdhgc3, Pcdhgc4, Pcdhgc5, Pced1b, Pcf11, Pcgf3, Pcid2, Pck1, Pck2, Pclaf, Pclo, Pcm1,
Pcmt1, Pcmtd1, Pcmtd2, Pcna, Pcnt, Pcnx1, Pcp4l1, Pcsk6, Pcsk7, Pcsk9, Pcx, Pcyox1, Pcyt1a, Pcyt2, Pdap1, Pdcd1, Pdcd4, Pdcd6ip, Pde12, Pde2a, Pde3b, Pde4a, Pde4b, Pde4d, Pde4dip,
Pde7a, Pde7b, Pde8a, Pdgfb, Pdgfd, Pdgfrb, Pdha1, Pdhb, Pdia3, Pdia4, Pdia6, Pdik1l, Pdk1, Pdk2, Pdk4, Pdlim1, Pdp1, Pdp2, Pdpk1, Pdpr, Pdrg1, Pds5b, Pdxdc1, Pdxk, Pdzd11,
Pdzd2, Pdzd8, Pdzk1, Peak1, Pebp1, Pecam1, Pecr, Peg10, Peg3, Peli1, Peli2, Penk, Pepd, Per1, Per2, Per3, Pes1, Pet100, Pex10, Pex11a, Pex14, Pex19, Pex26, Pex5, Pex7,
Pf4, Pfas, Pfdn2, Pfdn6, Pfkfb1, Pfkfb2, Pfkfb3, Pfkm, Pfn1, Pfn2, Pgam5, Pgap1, Pgap2, Pgap3, Pgap4, Pgap6, Pgcka1, Pgd, Pggt1b, Pgk1, Pgm1, Pgm2, Pgm2l1, Pgm3, Pgp,
Pgpep1, Pgrmc2, Phactr1, Phactr2, Phactr4, Phaf1, Phb2, Phc3, Pheta1, Phf10, Phf12, Phf14, Phf20l1, Phf21a, Phf3, Phf5a, Phf6, Phf8, Phka1, Phkg2, Phlda1, Phldb1, Phldb2, Phlpp2, Phrf1,
Phtf1, Phtf2, Phyh, Phyhd1, Pi4k2a, Pi4ka, Pi4kb, Pias2, Pias3, Pias4, Pibf1, Pidd1, Pierce2, Piezo1, Pif1, Piga, Pigc, Pigh, Pign, Pigo, Pigp, Pigq, Pigr, Pigs, Pigt,
Pigu, Pigv, Pigx, Pik3c2a, Pik3c2b, Pik3c3, Pik3ca, Pik3cb, Pik3cd, Pik3cg, Pik3ip1, Pik3r1, Pik3r5, Pikfyve, Pink1, Pip4k2b, Pip4p2, Pip5k1a, Pip5k1b, Pip5k1c, Pitpna, Pitpnb, Pitpnc1, Pitpnm2, Pitrm1,
Piwil2, Pja1, Pja2, Pkd1, Pkdcc, Pkia, Pkm, Pkn1, Pkp2, Pla2g12a, Pla2g12b, Pla2g4a, Pla2g5, Pla2r1, Plaat3, Plag1, Plagl2, Plbd2, Plcb1, Plcb4, Plcd1, Plcd3, Plce1, Plcg1, Plcg2,
Plch2, Plcxd1, Plcxd2, Pld1, Pld2, Pld3, Plec, Plek, Plekha2, Plekha5, Plekha6, Plekha8, Plekhb2, Plekhf1, Plekhf2, Plekhg3, Plekhg5, Plekhj1, Plekhm1, Plekhm2, Plekhm3, Plekho1, Plekho2, Plet1, Plg,
Plin3, Plin4, Plin5, Plk1, Plk2, Plk3, Plk4, Pllp, Pln, Plod1, Plod2, Plp1, Plpbp, Plpp3, Plpp5, Plpp6, Plppr4, Plrg1, Pls3, Plscr3, Pltp, Plvap, Plxna1, Plxna2, Plxna4,
Plxnb2, Plxnc1, Pm20d1, Pm20d2, Pmaip1, Pmel, Pmepa1, Pmp22, Pms1, Pms2, Pnisr, Pnkp, Pnma8b, Pnn, Pno1, Pnpla7, Pnpla8, Pnpo, Pnrc1, Pnrc2, Podxl, Pofut4, Pogk, Poglut1, Poglut3,
Pogz, Pola1, Polb, Pold3, Poldip3, Pole, Polg, Poli, Polq, Polr1a, Polr1e, Polr1has, Polr2a, Polr2b, Polr2m, Polr3c, Polr3e, Polr3g, Polrmt, Pom121, Pomgnt2, Pon2, Popdc1, Por, Postn,
Pot1a, Pot1b, Pou2f2, Ppa2, Ppara, Ppard, Ppargc1a, Ppargc1b, Ppat, Ppcs, Ppfia1, Ppfibp1, Ppic, Ppid, Ppie, Ppif, Ppig, Ppil6, Ppip5k2, Ppm1b, Ppm1d, Ppm1e, Ppm1g, Ppm1h, Ppm1k,
Ppme1, Ppp1cb, Ppp1r12a, Ppp1r13b, Ppp1r15a, Ppp1r16b, Ppp1r18, Ppp1r2, Ppp1r3a, Ppp1r3b, Ppp1r3c, Ppp2cb, Ppp2r1b, Ppp2r2a, Ppp2r3c, Ppp2r5a, Ppp2r5c, Ppp2r5d, Ppp3ca, Ppp3cb, Ppp3cc, Ppp3r1, Ppp4c, Ppp4r2, Ppp4r3b,
Ppp6c, Ppp6r1, Ppp6r2, Pprc1, Ppt2, Pptc7, Ppwd1, Pqbp1, Pradc1, Prag1, Pramel12, Prcc, Prdm1, Prdm10, Prdm2, Prdm4, Prdx2, Prdx3, Prdx4, Prdx6, Preb, Prelid2, Prelid3b, Prelp, Prep,
Prex1, Prf1, Prickle1, Prickle3, Prim1, Prim2, Primpol, Prkaa2, Prkab1, Prkaca, Prkacb, Prkar2a, Prkca, Prkcd, Prkce, Prkch, Prkcq, Prkcsh, Prkcz, Prkd2, Prkd3, Prkdc, Prkg1, Prlr, Prmt5,
Prmt6, Prmt7, Prmt9, Prob1, Proc, Prodh2, Pros1, Prox1, Proz, Prpf18, Prpf3, Prpf31, Prpf39, Prpf4, Prpf40a, Prpf6, Prps1, Prps1l3, Prps2, Prr11, Prr12, Prr14l, Prr3, Prr5, Prrc1,
Prrc2a, Prrc2b, Prrc2c, Prtg, Prune2, Prxl2c, Psap, Psd3, Psd4, Psen1, Psen2, Psip1, Pskh1, Psma1, Psma2, Psma6, Psmb10, Psmb2, Psmb4, Psmb5, Psmb6, Psmb7, Psmb9, Psmc2, Psmc3,
Psmc4, Psmc6, Psmd1, Psmd11, Psmd12, Psmd14, Psmd3, Psmd5, Psmd7, Psmd8, Psme2b, Psme3, Pstk, Ptafr, Ptar1, Ptbp1, Ptbp2, Ptbp3, Ptcd1, Ptcd2, Ptcd3, Ptchd1, Ptchd4, Ptdss1, Pten,
Ptgds, Ptger2, Ptger4, Ptgr2, Ptk2, Ptk2b, Ptov1, Ptp4a1, Ptp4a2, Ptp4a3, Ptpa, Ptpn1, Ptpn11, Ptpn12, Ptpn2, Ptpn21, Ptpn22, Ptpn23, Ptpn3, Ptpn4, Ptpn6, Ptpn7, Ptpn9, Ptpra, Ptprb,
Ptprc, Ptprd, Ptprg, Ptprj, Ptprk, Ptprs, Ptprz1, Ptrh2, Pttg1ip, Puf60, Pum1, Pum2, Pura, Purb, Pus10, Pvr, Pwwp2a, Pxdn, Pxk, Pxmp2, Pxmp4, Pxn, Pygb, Pygl, Pygm,
Pygo1, Pzp2, Qdpr, Qki, Qng1, Qpctl, Qprt, Qrich1, Qsox1, Qtrt1, R3hcc1l, R3hdm1, R3hdm2, Rab10, Rab11a, Rab11fip2, Rab11fip4, Rab12, Rab14, Rab1a, Rab1b, Rab22a, Rab24, Rab27a, Rab29,
Rab30, Rab32, Rab33b, Rab34, Rab35, Rab39a, Rab3il1, Rab3ip, Rab40c, Rab5a, Rab5b, Rab5c, Rab5if, Rab6a, Rab7, Rab8b, Rabac1, Rabep1, Rabepk, Rabgap1, Rabgap1l, Rabggta, Rac2, Racgap1, Rad18,
Rad21, Rad50, Rad51c, Rad54l2, Rae1, Rai1, Rai2, Ralb, Ralbp1, Ralgapa1, Ralgapa2, Ralgapb, Ralgds, Ralgps1, Ralgps2, Raly, Ranbp10, Ranbp2, Ranbp6, Ranbp9, Rap1gds1, Rap2a, Rap2c, Rapgef1, Rapgef2,
Rapgef4, Rapgef5, Rapgef6, Raph1, Rara, Rarg, Rasa1, Rasa2, Rasa3, Rasa4, Rasal1, Rasal2, Rasal3, Rasgef1b, Rasgrf2, Rasgrp1, Rasgrp3, Rasl10b, Rassf2, Rassf3, Rassf4, Raver1, Rb1, Rb1cc1, Rbak,
Rbbp5, Rbbp6, Rbbp7, Rbbp8, Rbbp9, Rbfox2, Rbfox3, Rbl1, Rbm10, Rbm12, Rbm12b1, Rbm14, Rbm15b, Rbm22, Rbm24, Rbm25, Rbm26, Rbm27, Rbm28, Rbm33, Rbm38, Rbm39, Rbm4, Rbm45, Rbm47,
Rbm48, Rbm5, Rbm6, Rbmxl1, Rbp7, Rbpj, Rbpms2, Rc3h1, Rc3h2, Rcan1, Rcbtb1, Rcc1, Rcn2, Rcsd1, Rdh10, Rdh5, Rdx, Reep1, Reep3, Reep4, Reep5, Reep6, Rel, Rela, Relch,
Reln, Repin1, Reps1, Reps2, Rer1, Rere, Resf1, Rest, Retreg1, Retreg3, Retsat, Rev1, Rexo1, Rexo4, Rfc1, Rfc2, Rfc4, Rfesd, Rffl, Rfk, Rfng, Rftn1, Rfx1, Rfx3, Rfx4,
Rfx5, Rfxap, Rgcc, Rgl1, Rgl2, Rgma, Rgmb, Rgp1, Rgs12, Rgs16, Rgs2, Rgs3, Rgs5, Rgs7bp, Rhbdd1, Rhbdd2, Rhbdf2, Rheb, Rhno1, Rhob, Rhobtb1, Rhog, Rhot1, Rhot2, Ric1,
Ric8a, Rictor, Rif1, Rilp, Rilpl1, Rimoc1, Rin3, Rint1, Riok2, Riok3, Riox1, Ripk2, Ripor1, Ripor2, Rlf, Rlig1, Rlim, Rmdn1, Rmdn2, Rmnd5a, Rmnd5b, Rmp64, Rnasek, Rnasel, Rnd3,
Rnf10, Rnf103, Rnf11, Rnf111, Rnf113a1, Rnf113a2, Rnf114, Rnf115, Rnf121, Rnf123, Rnf125, Rnf128, Rnf13, Rnf138, Rnf14, Rnf141, Rnf144a, Rnf145, Rnf146, Rnf149, Rnf152, Rnf166, Rnf167, Rnf168, Rnf169,
Rnf181, Rnf185, Rnf19a, Rnf19b, Rnf2, Rnf20, Rnf207, Rnf213, Rnf214, Rnf215, Rnf217, Rnf220, Rnf25, Rnf31, Rnf34, Rnf38, Rnf4, Rnf40, Rnf44, Rnf5, Rnf7, Rnf8, Rnft1, Rnh1, Rnmt,
Rnpc3, Rnpep, Rnpepl1, Robo2, Ror1, Rora, Rorc, Rp2, Rp9, Rpa1, Rpa2, Rpap1, Rpap2, Rpf1, Rph3al, Rpl13a, Rpl22, Rpl35rt, Rpl7l1, Rpl8, Rpp21, Rpp25l, Rpp38, Rprd1a, Rprd1b,
Rprd2, Rps11, Rps15a, Rps16, Rps2, Rps6ka3, Rps6kb1, Rps6kc1, Rptor, Rpusd2, Rpusd3, Rraga, Rragd, Rras, Rrbp1, Rreb1, Rrm2, Rrp12, Rrp1b, Rrp36, Rrs1, Rsad2, Rsbn1, Rsbn1l, Rsf1,
Rsl1d1, Rslcan18, Rspry1, Rsrp1, Rtf1, Rtl6, Rtn1, Rtn3, Rtn4, Rtn4ip1, Rtn4r, Rtn4rl1, Rtp3, Rtraf, Rubcn, Rufy1, Rufy2, Rufy3, Runx1, Runx1t1, Runx2, Runx3, Rusc2, Rwdd2b, Rxra,
Ryk, Ryr2, S100a11, S100a13, S100pbp, S1pr1, S1pr2, S2bpcox16, Saa2, Saa4, Sack1d, Sacm1l, Sacs, Sae1, Sall1, Sall2, Sall4, Samd4b, Samd8, Samhd1, Samm50, Samsn1, Samtor, Sap130, Sap30bp,
Sar1b, Sardh, Sarnp, Sars1, Sash1, Sash3, Satb1, Sbds, Sbf1, Sbf2, Sbk1, Sbno1, Sbno2, Sc5d, Scaf1, Scaf11, Scaf4, Scaf8, Scai, Scamp1, Scamp2, Scamp3, Scamp5, Scap, Scaper,
Scara5, Scarb1, Scarb2, Sccpdh, Scfd1, Scfd2, Schip1, Scmh1, Scml4, Scn10a, Scn2a, Scn4a, Scn5a, Scn8a, Scnm1, Scyl1, Scyl2, Scyl3, Sdc1, Sdc2, Sdc3, Sdcbp, Sdf4, Sdha, Sdhaf1,
Sdhaf2, Sdhb, Sdhc, Sdhd, Sdr42e1, Sec13, Sec14l1, Sec14l2, Sec14l4, Sec16a, Sec16b, Sec22b, Sec23a, Sec23b, Sec23ip, Sec24a, Sec24b, Sec24d, Sec31a, Sec31b, Sec61a1, Sec62, Sec63, Seh1l, Sel1l3,
Sele, Selenbp2, Selenoi, Selenon, Selenop, Selenos, Selenot, Sell, Sem1, Sema3c, Sema3f, Sema4a, Sema4b, Sema4c, Sema4d, Sema4f, Sema4g, Sema6a, Sema6d, Sema7a, Senp3, Senp5, Senp6, Senp7, Senp8,
Sephs2, Sepsecs, Sept2, Septin1, Septin11, Septin2, Septin3, Septin6, Septin7, Septin8, Septin9, Serbp1, Serf2, Serinc3, Serinc5, Serp1, Serpina10, Serpina1a, Serpina1b, Serpina1e, Serpina3k, Serpina3n, Serpina6, Serpinb6a, Serpinc1,
Serpind1, Serpine1, Serpinf1, Serping1, Sertad1, Sertad2, Sertad3, Sertad4, Set, Setbp1, Setd1a, Setd1b, Setd2, Setd4, Setd5, Setd7, Setx, Sf1, Sf3a1, Sf3b2, Sf3b3, Sf3b5, Sfi1, Sfmbt1, Sfpq,
Sfswap, Sft2d2, Sft2d3, Sfxn3, Sgcb, Sgcg, Sgip1, Sgk1, Sgk3, Sgms1, Sgo2a, Sgpp1, Sgta, Sh2b1, Sh2b3, Sh2d2a, Sh2d3c, Sh3bgr, Sh3bgrl, Sh3bgrl3, Sh3bp2, Sh3bp4, Sh3d19, Sh3gl1, Sh3gl3,
Sh3kbp1, Sh3pxd2a, Sh3pxd2b, Sh3rf1, Shank1, Shank3, Sharpin, Shb, Shld2, Shmt2, Shoc2, Shq1, Shroom1, Shroom2, Shroom3, Shtn1, Siae, Siah2, Sigirr, Siglec1, Sigmar1, Sik1, Sik2, Sike1, Simc1,
Sin3a, Sin3b, Sipa1, Sipa1l1, Sipa1l2, Sipa1l3, Siral2, Sirpa, Sirt1, Sirt3, Sirt5, Sirt7, Skap1, Skap2, Ski, Skic2, Skida1, Skil, Skp1, Skp2, Sla, Sla2, Slain2, Slamf1, Slamf6,
Slamf7, Slc10a3, Slc10a5, Slc10a6, Slc11a2, Slc12a2, Slc12a9, Slc14a1, Slc15a2, Slc15a3, Slc16a1, Slc16a10, Slc16a12, Slc16a2, Slc16a3, Slc16a5, Slc16a7, Slc17a3, Slc17a4, Slc17a6, Slc17a7, Slc18b1, Slc19a1, Slc19a2, Slc1a2,
Slc1a5, Slc20a1, Slc20a2, Slc22a15, Slc22a23, Slc22a7, Slc23a2, Slc24a2, Slc25a1, Slc25a11, Slc25a13, Slc25a15, Slc25a17, Slc25a18, Slc25a20, Slc25a22, Slc25a23, Slc25a24, Slc25a25, Slc25a3, Slc25a30, Slc25a32, Slc25a37, Slc25a39, Slc25a4,
Slc25a42, Slc25a43, Slc25a45, Slc25a46, Slc25a47, Slc25a51, Slc26a1, Slc26a2, Slc27a1, Slc27a2, Slc27a5, Slc29a1, Slc2a1, Slc2a2, Slc2a3, Slc2a5, Slc30a1, Slc30a4, Slc30a5, Slc30a6, Slc30a7, Slc30a9, Slc31a1, Slc31a2, Slc33a1,
Slc35a2, Slc35a3, Slc35a4, Slc35a5, Slc35b2, Slc35b4, Slc35c1, Slc35d1, Slc35d2, Slc35d3, Slc35e1, Slc35e2, Slc35f5, Slc35f6, Slc35g1, Slc36a1, Slc37a3, Slc37a4, Slc38a1, Slc38a10, Slc38a12, Slc38a2, Slc38a3, Slc38a4, Slc38a6,
Slc38a7, Slc39a10, Slc39a12, Slc39a13, Slc39a14, Slc39a9, Slc41a1, Slc41a2, Slc43a2, Slc43a3, Slc44a1, Slc44a2, Slc46a3, Slc48a1, Slc49a4, Slc4a10, Slc4a2, Slc4a7, Slc50a1, Slc5a3, Slc61a1, Slc66a1, Slc66a2, Slc67a2, Slc6a1,
Slc6a11, Slc6a13, Slc6a6, Slc6a8, Slc6a9, Slc71a2, Slc72a1, Slc75a1, Slc7a1, Slc7a10, Slc7a11, Slc7a2, Slc7a4, Slc7a6, Slc7a8, Slc8a1, Slc8b1, Slc9a1, Slc9a6, Slc9a9, Slco1a4, Slco1b2, Slco2a1, Slco2b1, Slco3a1,
Slco4a1, Slf1, Slf2, Slfn1, Slfn5, Slitrk3, Slitrk4, Slitrk5, Slmap, Sltm, Slu7, Slx4, Slx9, Smad1, Smad3, Smad4, Smad5, Smad6, Smad7, Smap1, Smap2, Smarca2, Smarca4, Smarca5, Smarcad1,
Smarcal1, Smarcb1, Smarcc2, Smarcd2, Smarcd3, Smarce1, Smc1a, Smc2, Smc4, Smc5, Smc6, Smchd1, Smcr8, Smg1, Smg5, Smg8, Smim10l1, Smim13, Smim14, Smim26, Smim30, Smim33, Smox, Smpd1, Smpd2,
Smpd3, Smpd4, Smpdl3a, Smtnl2, Smu1, Smug1, Smurf2, Smyd2, Snai2, Snap23, Snap29, Snap91, Snapc1, Snapin, Sncg, Snd1, Snhg11, Snhg4, Snrk, Snrnp40, Snrpa1, Snrpc, Snta1, Sntg2, Snx1,
Snx10, Snx12, Snx13, Snx14, Snx16, Snx17, Snx18, Snx19, Snx25, Snx29, Snx33, Snx5, Snx9, Soat1, Soat2, Socs3, Socs4, Socs5, Socs6, Sod1, Sod2, Son, Sorbs1, Sorbs2, Sord,
Sorl1, Sort1, Sos2, Sox12, Sox18, Sox5, Sp2, Sp3, Sp4, Spag5, Spag7, Spag9, Sparc, Sparcl1, Spart, Spast, Spata2, Spata2l, Spats2l, Spc24, Spcs1, Spcs3, Specc1, Specc1l, Speg,
Spen, Spg11, Sphkap, Spidr, Spin1, Spint2, Spn, Spns1, Spns2, Spopl, Sppl2b, Sppl3, Spr, Spred1, Spred2, Spry1, Spry4, Spryd4, Spsb1, Spsb3, Sptan1, Sptb, Sptbn1, Sptbn2, Sptlc1
